# inorganic cation transmembrane transporter activity

Organism: Homo sapiens
Source: Harmonizome dataset GO Molecular Function Annotations
Set type: molecular function
Association: gene-molecular function associations from curated gene annotations
Measurement: association by literature curation

Catalysis of the transfer of inorganic cations from one side of a membrane to the other. Inorganic cations are atoms or small molecules with a positive charge that do not contain carbon in covalent linkage. (Gene Ontology, GO_0022890)

Genes (499):
ABCB11 ABCC8 ABCC9 AOC1 AQP1 ASIC1 ASIC2 ASIC3 ASIC4 ASIC5 ATOX1 ATP12A ATP1A1 ATP1A2 ATP1A3 ATP1A4 ATP1B1 ATP1B2 ATP1B3 ATP1B4 ATP2A1 ATP2A2 ATP2A3 ATP2B1 ATP2B2
ATP2B3 ATP2B4 ATP2C1 ATP2C2 ATP4A ATP4B ATP5F1A ATP5F1B ATP5F1C ATP5F1D ATP5F1E ATP5MC1 ATP5MC2 ATP5MC3 ATP5ME ATP5MG ATP5MGL ATP5PB ATP5PD ATP5PF ATP5PO ATP6AP1 ATP6AP1L ATP6V0A1 ATP6V0A2
ATP6V0A4 ATP6V0B ATP6V0C ATP6V0D1 ATP6V0D2 ATP6V0E1 ATP6V0E2 ATP6V1A ATP6V1B1 ATP6V1B2 ATP6V1C1 ATP6V1C2 ATP6V1E1 ATP6V1E2 ATP6V1F ATP6V1G1 ATP6V1G2 ATP6V1G3 ATP6V1H ATP7A ATP7B AZIN2 CACFD1 CACNA1A CACNA1B
CACNA1C CACNA1D CACNA1E CACNA1F CACNA1G CACNA1H CACNA1I CACNA1S CACNA2D1 CACNA2D2 CACNA2D3 CACNA2D4 CACNB1 CACNB2 CACNB3 CACNB4 CACNG1 CACNG2 CACNG3 CACNG4 CACNG5 CACNG6 CACNG7 CACNG8 CALHM1
CATSPER1 CATSPER2 CATSPER3 CATSPER4 CCS CCT8L2 CHRNA10 CHRNA9 CLDN16 CNGA1 CNGA2 CNGA3 CNGA4 CNGB1 CNGB3 COA6 COX10 COX11 COX15 COX4I1 COX4I2 COX5A COX5B COX6A1 COX6A2
COX6B1 COX6B2 COX6C COX7A1 COX7A2 COX7A2L COX7B COX7B2 COX7C COX8A COX8C COXFA4 CUL5 CYB5A DENND5A DENND5B DMAC2L FKBP1B FXYD2 FXYD4 GAS6 GPM6A GRIN1 GRIN2A GRIN2B
GRIN3A GRIN3B GRM7 HCN1 HCN2 HCN3 HCN4 HPN HTR3A IL1RAPL1 ITGAV ITPR1 ITPR2 ITPR3 JPH2 JPH3 KCNA1 KCNA10 KCNA2 KCNA3 KCNA4 KCNA5 KCNA6 KCNA7 KCNAB1
KCNAB2 KCNAB3 KCNB1 KCNB2 KCNC1 KCNC2 KCNC3 KCNC4 KCND1 KCND2 KCND3 KCNE1 KCNE2 KCNE3 KCNE4 KCNE5 KCNF1 KCNG1 KCNG2 KCNG3 KCNG4 KCNH1 KCNH2 KCNH3 KCNH4
KCNH5 KCNH6 KCNH7 KCNH8 KCNIP1 KCNIP2 KCNIP3 KCNIP4 KCNJ1 KCNJ10 KCNJ11 KCNJ12 KCNJ13 KCNJ14 KCNJ15 KCNJ16 KCNJ2 KCNJ3 KCNJ4 KCNJ5 KCNJ6 KCNJ8 KCNJ9 KCNK1 KCNK10
KCNK12 KCNK13 KCNK15 KCNK16 KCNK17 KCNK18 KCNK2 KCNK3 KCNK4 KCNK5 KCNK6 KCNK7 KCNK9 KCNMA1 KCNMB1 KCNMB2 KCNMB3 KCNMB4 KCNN1 KCNN2 KCNN3 KCNN4 KCNQ1 KCNQ2 KCNQ3
KCNQ4 KCNQ5 KCNS1 KCNS2 KCNS3 KCNT1 KCNT2 KCNU1 KCNV1 KCNV2 LOXHD1 MAGT1 MCOLN1 MCU MMGT1 MRS2 MS4A12 MT-ATP6 MT-ATP8 MT-CO1 MT-CO2 MT-CO3 MT-CYB MTMR6 NALCN
NCS1 NIPA1 NIPA2 NIPAL1 NIPAL2 NIPAL3 NIPAL4 NNT OAZ3 OPRM1 ORAI1 P2RX1 PANX1 PDE2A PKD1 PKD1L1 PKD1L3 PKD2 PKD2L1 PKD2L2 PKDREJ PSEN1 RASA3 REST RHAG
RHBG RHCE RHCG RHD RYR1 RYR2 RYR3 SCN10A SCN11A SCN1A SCN1B SCN2A SCN2B SCN3A SCN3B SCN4A SCN4B SCN5A SCN7A SCN8A SCN9A SCNN1A SCNN1B SCNN1D SCNN1G
SHROOM2 SLC10A1 SLC10A2 SLC10A3 SLC10A4 SLC10A5 SLC10A6 SLC11A1 SLC11A2 SLC12A2 SLC13A1 SLC13A2 SLC13A3 SLC13A4 SLC13A5 SLC17A2 SLC17A3 SLC17A4 SLC17A7 SLC18A2 SLC18A3 SLC1A1 SLC1A2 SLC1A3 SLC1A4
SLC1A5 SLC1A6 SLC1A7 SLC20A1 SLC20A2 SLC22A1 SLC22A16 SLC22A2 SLC22A3 SLC22A4 SLC22A5 SLC23A1 SLC23A2 SLC24A1 SLC24A2 SLC24A3 SLC24A4 SLC24A5 SLC25A37 SLC28A1 SLC28A2 SLC28A3 SLC30A1 SLC30A3 SLC30A4
SLC30A5 SLC30A6 SLC30A8 SLC31A1 SLC31A2 SLC32A1 SLC34A2 SLC34A3 SLC36A1 SLC36A2 SLC36A3 SLC38A1 SLC39A1 SLC39A10 SLC39A11 SLC39A12 SLC39A13 SLC39A14 SLC39A2 SLC39A3 SLC39A4 SLC39A5 SLC39A6 SLC39A7 SLC39A8
SLC39A9 SLC3A2 SLC40A1 SLC44A1 SLC44A2 SLC47A1 SLC4A10 SLC4A11 SLC4A4 SLC4A5 SLC4A7 SLC4A8 SLC4A9 SLC5A1 SLC5A2 SLC5A5 SLC5A6 SLC5A7 SLC6A1 SLC6A11 SLC6A12 SLC6A13 SLC6A14 SLC6A15 SLC6A16
SLC6A17 SLC6A18 SLC6A19 SLC6A2 SLC6A20 SLC6A3 SLC6A4 SLC6A5 SLC6A6 SLC6A7 SLC6A8 SLC6A9 SLC8A1 SLC8A2 SLC8A3 SLC8B1 SLC9A1 SLC9A2 SLC9A3 SLC9A4 SLC9A5 SLC9A6 SLC9A7 SLC9A8 SLC9A9
SLC9B1 SLC9B2 SLC9C1 SLC9C2 SLC9D1 STIM2 SURF1 TCIRG1 TMC1 TMC2 TMEM266 TMEM37 TMEM38A TMEM38B TPCN1 TPCN2 TRAPPC10 TRPA1 TRPC1 TRPC3 TRPC4 TRPC5 TRPC6 TRPC7 TRPM1
TRPM2 TRPM3 TRPM4 TRPM5 TRPM6 TRPM7 TRPM8 TRPV1 TRPV2 TRPV3 TRPV4 TRPV5 TRPV6 TTYH1 TUSC3 UQCR10 UQCR11 UQCRC1 UQCRFS1 UQCRH UQCRQ ZDHHC13 ZDHHC17 ZP3

Link: http://amigo.geneontology.org/amigo/term/GO:0022890
